Organism: Mus musculus
Source: Enrichr library Allen Brain Atlas
Set type: genes expressed above or below the brain average in a brain structure
Resource: http://www.brain-map.org/

Up-regulated or higher (301):
Aass, Abo, Acy1, Adad1, Adcy5, Adgrg3, Adgrg7, Adora2a, Alk, Amigo3, Amn1, Araf, Arhgap19, Armc9, Arrdc3, As3mt, Atad2b, Atg2a, Bcorl1, Blnk, C10ORF128, C10ORF90, C17ORF64, C3ORF67, Caln1,
Catsperb, Ccdc116, Ccdc148, Ccdc42, Ccdc82, Ccnj, Cd300lf, Cd44, Cd80, Cd9, Cdc14b, Cdc37, Cdh4, Cdk1, Cdo1, Cfap100, Cgn, Chchd5, Chl1, Cidec, Clic4, Coq5, Cpa3, Cpne5, Creb5,
Crhr2, Crnkl1, Csrp1, CTRB2, Cyth2, Dbndd2, Dcaf6, Dcbld2, Dgkq, Dhrs13, Dhx34, Dkc1, Dkk2, Dlx6, Dock10, Dppa5a, Drd1, Drd2, Drd5, E2f8, Ebf4, Efna1, Eif2ak3, Elfn1, Elmo1,
Elp4, Emx2, Epcam, Esco2, Evi2a, F13a1, F5, Fam169a, Fam185a, FAM90A1, Fcer2a, Fermt1, Fndc7, Foxi2, Frmd8, Frmpd1, Fubp1, Fyco1, Gabrg1, Galnt6, Gas2l3, Gbx1, Gcm2, Ghrl, Gjc3,
Golga7, Gpr101, Gpr83, Gpr88, Gprin3, Gpx1, Grpr, Htr1b, Ifit2, Igfals, Il27ra, Il36g, Impg2, Inca1, Insyn2a, Irak4, Isoc1, Itk, Elk3, Kcnk18, KIAA0430, KIAA1804, KIAA2022, Kif23, Klf14,
Klf8, Klk9, Lag3, Large2, Ldhd, Lmo7, Lrrc55, Lss, Lypd1, Magi3, Manea, Marchf3, Mbnl3, Mcoln2, Mdp1, Med30, Megf10, Mettl16, Mettl27, Mex3d, Mfng, Mob3a, Mphosph6, Mrpl1, Mrpl33,
Msc, Msn, Mst1, Msx2, Mtrr, Muc5b, Mycbp, Myo15a, Myo1d, Ncf2, Nckap5, Ndst4, Ngfr, Npas1, Npat, Npc2, Npepl1, Nras, Nrip2, Ntrk1, Oca2, Olfml1, Olig1, Or13d1, OR1L6,
Or51i2, OR5J2, OR7C1, Osmr, Otof, Ovgp1, P2rx7, P2ry12, Pabpc4, Paqr5, Pbx3, Pde10a, Pdyn, Pgbd1, Plcb2, Plcxd3, Plekhb1, Plin2, Pnck, Pop4, Ppp1r2, Ppp1r9a, Prpf38a, Prph2, Prph, Prr23a1,
Prrt4, Prrx1, Psph, Ptger3, Ptgfr, Ptgr2, Ptpdc1, Pyroxd2, Rasd2, Rasef, Rbsn, Rgs2, Rhobtb3, Rnf152, Rnf4, Ropn1l, Rpl21, Rrs1, Rxfp2, Sash1, Scn5a, Sdccag8, Sdhc, Seh1l, Sema3c,
Sema3e, Sgk2, Sh3pxd2b, Six3, Slc10a4, Slc15a1, Slc18a3, Slc25a13, Slc25a26, Slc2a10, Slc32a1, Slc35d3, Slc35f1, Slc5a7, Slk, Smagp, Smyd1, Sntg2, Sorcs1, Sowaha, Spata6, Sra1, Ssbp2, Stk26, Styk1,
Svopl, Sytl1, Tac2, Tacr1, Tbc1d25, Tbc1d7, Tcp11x2, Tecta, Tekt4, Tfap2c, Tfpi2, Thbs3, Tipin, Tmem120b, Tmem179b, Tnfrsf1a, Tns2, Tomm70a, Tor3a, Tprg1, Traip, Trim35, Trim40, Trim42, Triml1,
Trmt2b, Trpc5, Trpm1, Trpv2, Tspan2, Twist1, Txndc2, Ucn, Ufsp1, Usp25, Usp4, Usp54, Vamp4, Vps54, Wdr36, Wdr54, Wfdc5, Wrnip1, Xcr1, Xiap, Zbbx, Zbed3, Zfp473, Zfp667, ZNF565

Down-regulated or lower (300):
Zfp661, Ephb3, Wdpcp, Ffar3, Dtwd2, Btbd1, Dyrk1b, Cdc50b, Wdhd1, Mmp3, Ugt2b5, Map2k3, Crygn, Pudp, Cyp2e1, Dmbx1, SULT1C3, Napsa, Nlrc3, Letmd1, Mmp7, B4galnt2, Pik3ap1, Cdk5, Cdk2ap2,
Nsun6, REG1A, Ebf2, Il1r2, Ccne2, Pom121l2, Ncf4, Smad9, Amtn, Kdelr2, Nufip1, C15ORF52, Tmed9, C7ORF62, Pars2, Csnk1g3, Rbm27, Epo, Cxcr2, Or4n5, Stk11ip, Myo1e, Orai1, Dtymk, Tmco5a,
Fam162b, Lats1, Cldn23, Rpe65, Agtrap, SLC22A24, Pah, Ccnl1, Nek8, Bsdc1, Lox, Plek2, Tlcd4, Pilra, Tll2, Mettl14, Tmtc3, Ccl17, Incenp, Nr1d1, Scand1, Thrsp, C11ORF53, Fam3b, Tmem121,
Tom1l1, Fcrla, Clec4d, Lrrc52, Lrp2bp, Slc25a34, Pnma3, Pm20d2, Impdh1, Zfp879, Casp14, Lrg1, Clcn7, Ubash3a, Irf7, Ythdf2, Scnn1a, Ankle1, Ttll10, Brd3, Apba2, Cdk15, Ptcra, Zcchc17, Sult2b1,
Nubp2, Castor1, Cib3, Pou2f3, CYP4F2, Tmem89, Ern1, Herc4, Lctl, Tpsg1, Fau, Lpar6, Cel, C16ORF54, Wfikkn1, Fth1, Trp53i13, Pkd2l1, Atrx, Eddm3b, Gngt1, Lyrm1, Slc6a14, Pts, Gnl2,
Map3k8, ZNF267, Zscan10, Kif12, Ftcd, Ears2, Lrrc10, Golga5, Chchd4, Gldn, Jph2, Pcdhb1, Cnih2, Rtp1, Chtf18, Tespa1, Spata9, Pfdn4, Rpa2, Crlf2, Angpt4, Hoxa3, LOC100507656, Zc4h2, Emilin2,
Nanos3, Zp3, Minpp1, Hoxb6, Neurl3, Tctn2, Smpx, Pak4, Snx9, Rgs9bp, Ppih, Smg1, Cpsf2, Armcx5, P2ry10, Zfp143, Chaf1b, Or10q1, Dnaaf5, Spry4, Zfp518b, Panx3, Pck1, Hecw1, Bok,
Fgf8, Rabl3, Cubn, Cabp4, Dcdc5, Rab39b, Fam78b, Uap1l1, Kash5, Dcx, Hdac7, Zbtb25, Plekhm3, Cd109, Mns1, Rnaseh2b, Oxa1l, Ttn, Eif2s2, Tnfsf18, Mapkap1, Arrdc2, Gpc2, Lrr1, Cyp24a1,
Cntln, Ccr10, Ccdc28b, Pcdhac1, TPD52L3, Tjp3, Chaf1a, C12ORF73, Wnt7b, Pym1, ZNF251, Gtf3c2, Tcea3, Gjb3, C10ORF2, Apoc2, Adam21, ZNF208, Lgsn, Pcbd2, Stard13, Invs, Ankrd49, Sag, C11ORF52,
Cd3g, ZNF502, Drc3, LOC101929327, Axin1, Decr1, Carmil2, Mier1, Usp21, Ntrk3, Vgll1, Zbtb7c, Slurp1, Tmigd1, P3h1, Spdef, Anxa1, Asf1b, Cyb5d1, Slc7a7, Slc7a6os, Pcdhgb1, Sfrp2, C17ORF74, Nrn1,
Ythdf1, Akr1d1, C2ORF42, Depdc7, Coq3, Arsj, Ptpra, Lipi, Foxa2, Fundc1, Adamts14, Tasp1, Gdf3, Styxl1, Chrna3, Nudcd2, Angptl3, Pias3, Mia2, Rpgrip1l, Tfe3, Ubxn2a, Itga2, Hsd11b2, Rnf144a,
Gdpd3, Ostn, Ltc4s, Kdm4d, Fcgr2b, Cntn6, Tm7sf2, Mga, Catsper3, Tnni3, Kbtbd12, Nlrp9b, Layn, Pik3c2g, Abt1, Tnxb, Ift172, Trmt11, Lmx1a, Katnip, Pik3cg, Bcl6b, Hormad1, Ibsp, Pgc

Gene list: central amygdaloid nucleus, medial part
